# Alzheimer's disease 2

Organism: Homo sapiens
Source: Alliance of Genome Resources disease annotations
Evidence codes: IAGP association of genotype and phenotype

An Alzheimer's disease that is characterized by an association of the apolipoprotein E E4 allele.

Associated genes (1):
- APOE (apolipoprotein E): implicated, IAGP

Identifier: DOID:0110035
Synonyms: AD2; Alzheimer's Disease Type 2; Alzheimer Disease 2; Alzheimer Disease 2, Late-Onset; Alzheimer Disease Associated With Apoe4; Alzheimer disease associated with APOE E4
Parent terms: is a autosomal dominant disease; is a Alzheimer's disease
